# L-cysteine biosynthetic process

Organism: Mus musculus
Source: Gene Ontology annotations
Aspect: biological process
Evidence codes: IBA biological aspect of ancestor; IEA electronic annotation; IMP mutant phenotype; ISO sequence orthology; ISS sequence or structural similarity

The chemical reactions and pathways resulting in the formation of L-cysteine, 2-amino-3-mercaptopropanoic acid.

Genes annotated directly (3):
- Cth (cystathionine gamma lyase): involved in, ISS; IBA; IEA; ISO
- Ggt1 (gamma-glutamyltransferase 1): involved in, IMP PMID:12468440
- Cbs (cystathionine beta-synthase): acts upstream of or within, IMP PMID:15030387 | involved in, IEA; IBA; ISO

Identifier: GO:0019344
Synonyms: cysteine anabolism; cysteine biosynthesis; cysteine formation; cysteine synthesis
Parent terms: is a sulfur amino acid biosynthetic process; is a serine family amino acid biosynthetic process; is a proteinogenic amino acid biosynthetic process
